Organism: Homo sapiens
Source: miEAA, GO Annotations indirect mature

microRNAs (352):
hsa-let-7a-5p hsa-let-7b-5p hsa-let-7c-5p hsa-let-7d-5p hsa-let-7e-5p hsa-let-7f-5p hsa-let-7g-5p hsa-let-7i-5p hsa-miR-101-3p hsa-miR-103a-3p hsa-miR-103b hsa-miR-106a-3p hsa-miR-106a-5p hsa-miR-106b-5p hsa-miR-107 hsa-miR-1184 hsa-miR-1205 hsa-miR-1226-3p hsa-miR-1227-3p hsa-miR-1233-5p hsa-miR-1237-5p hsa-miR-1247-3p hsa-miR-1249-5p hsa-miR-1252-3p hsa-miR-1262
hsa-miR-1264 hsa-miR-1273h-5p hsa-miR-1285-3p hsa-miR-1290 hsa-miR-1293 hsa-miR-1302 hsa-miR-1304-3p hsa-miR-1307-3p hsa-miR-130b-3p hsa-miR-133b hsa-miR-139-3p hsa-miR-142-3p hsa-miR-142-5p hsa-miR-1468-3p hsa-miR-146a-3p hsa-miR-1470 hsa-miR-148a-3p hsa-miR-148b-3p hsa-miR-149-3p hsa-miR-150-5p hsa-miR-152-3p hsa-miR-15a-5p hsa-miR-15b-5p hsa-miR-16-5p hsa-miR-17-3p
hsa-miR-17-5p hsa-miR-181a-5p hsa-miR-181b-5p hsa-miR-181c-5p hsa-miR-181d-5p hsa-miR-1825 hsa-miR-1827 hsa-miR-185-5p hsa-miR-186-5p hsa-miR-188-3p hsa-miR-1910-3p hsa-miR-1914-3p hsa-miR-193b-3p hsa-miR-195-5p hsa-miR-196a-3p hsa-miR-196a-5p hsa-miR-19a-3p hsa-miR-19b-3p hsa-miR-200b-3p hsa-miR-200b-5p hsa-miR-20a-5p hsa-miR-20b-5p hsa-miR-2116-3p hsa-miR-214-3p hsa-miR-214-5p
hsa-miR-224-3p hsa-miR-2278 hsa-miR-2355-3p hsa-miR-23b-3p hsa-miR-24-3p hsa-miR-2467-3p hsa-miR-2681-5p hsa-miR-26b-5p hsa-miR-299-5p hsa-miR-301a-5p hsa-miR-301b-5p hsa-miR-302a-3p hsa-miR-302b-3p hsa-miR-302c-3p hsa-miR-302c-5p hsa-miR-302d-3p hsa-miR-302e hsa-miR-30b-3p hsa-miR-30b-5p hsa-miR-30d-5p hsa-miR-30e-5p hsa-miR-31-5p hsa-miR-3126-5p hsa-miR-3127-5p hsa-miR-3130-5p
hsa-miR-3143 hsa-miR-3158-5p hsa-miR-3163 hsa-miR-3175 hsa-miR-3184-5p hsa-miR-3185 hsa-miR-3187-5p hsa-miR-3192-5p hsa-miR-320a-3p hsa-miR-320b hsa-miR-320c hsa-miR-320d hsa-miR-320e hsa-miR-323a-3p hsa-miR-323a-5p hsa-miR-324-5p hsa-miR-335-5p hsa-miR-33b-5p hsa-miR-34a-5p hsa-miR-34b-3p hsa-miR-3609 hsa-miR-3611 hsa-miR-3612 hsa-miR-3614-5p hsa-miR-3619-5p
hsa-miR-363-5p hsa-miR-3661 hsa-miR-3689a-3p hsa-miR-3689b-3p hsa-miR-3689c hsa-miR-3691-3p hsa-miR-372-3p hsa-miR-373-3p hsa-miR-375-3p hsa-miR-376a-3p hsa-miR-376b-3p hsa-miR-377-5p hsa-miR-383-3p hsa-miR-3908 hsa-miR-3909 hsa-miR-3921 hsa-miR-3925-5p hsa-miR-3927-3p hsa-miR-3942-5p hsa-miR-3944-5p hsa-miR-423-5p hsa-miR-424-5p hsa-miR-4257 hsa-miR-4283 hsa-miR-4284
hsa-miR-4298 hsa-miR-4306 hsa-miR-433-3p hsa-miR-4428 hsa-miR-4429 hsa-miR-4436b-3p hsa-miR-4446-5p hsa-miR-4451 hsa-miR-4458 hsa-miR-4468 hsa-miR-4482-5p hsa-miR-4483 hsa-miR-4488 hsa-miR-4500 hsa-miR-4514 hsa-miR-4524a-3p hsa-miR-4524a-5p hsa-miR-4524b-5p hsa-miR-4535 hsa-miR-455-3p hsa-miR-4638-5p hsa-miR-4640-5p hsa-miR-4643 hsa-miR-4644 hsa-miR-4648
hsa-miR-4651 hsa-miR-4653-5p hsa-miR-466 hsa-miR-4667-3p hsa-miR-4676-5p hsa-miR-4677-3p hsa-miR-4679 hsa-miR-4684-3p hsa-miR-4685-5p hsa-miR-4690-5p hsa-miR-4692 hsa-miR-4697-5p hsa-miR-4701-3p hsa-miR-4703-5p hsa-miR-4713-5p hsa-miR-4726-5p hsa-miR-4728-5p hsa-miR-4742-5p hsa-miR-4743-5p hsa-miR-4755-5p hsa-miR-4761-3p hsa-miR-4766-5p hsa-miR-4772-3p hsa-miR-4783-3p hsa-miR-4786-3p
hsa-miR-4789-3p hsa-miR-4796-3p hsa-miR-4800-5p hsa-miR-4802-3p hsa-miR-490-3p hsa-miR-492 hsa-miR-494-3p hsa-miR-497-5p hsa-miR-498-5p hsa-miR-5001-3p hsa-miR-5006-3p hsa-miR-502-5p hsa-miR-503-5p hsa-miR-505-5p hsa-miR-5189-5p hsa-miR-5194 hsa-miR-519d-3p hsa-miR-520a-3p hsa-miR-520b-3p hsa-miR-520c-3p hsa-miR-520d-3p hsa-miR-520d-5p hsa-miR-520e-3p hsa-miR-520f-3p hsa-miR-524-5p
hsa-miR-526b-3p hsa-miR-532-3p hsa-miR-541-5p hsa-miR-545-3p hsa-miR-548ah-5p hsa-miR-548aj-5p hsa-miR-548ao-3p hsa-miR-548aw hsa-miR-548f-5p hsa-miR-548g-5p hsa-miR-548p hsa-miR-548x-5p hsa-miR-550b-2-5p hsa-miR-552-3p hsa-miR-5589-5p hsa-miR-5590-3p hsa-miR-564 hsa-miR-5689 hsa-miR-5697 hsa-miR-575 hsa-miR-582-5p hsa-miR-586 hsa-miR-589-5p hsa-miR-593-3p hsa-miR-595
hsa-miR-600 hsa-miR-608 hsa-miR-6082 hsa-miR-6086 hsa-miR-612 hsa-miR-615-3p hsa-miR-6165 hsa-miR-631 hsa-miR-633 hsa-miR-636 hsa-miR-637 hsa-miR-642a-5p hsa-miR-646 hsa-miR-648 hsa-miR-6499-3p hsa-miR-650 hsa-miR-6500-3p hsa-miR-6501-3p hsa-miR-6504-3p hsa-miR-6507-3p hsa-miR-6508-3p hsa-miR-651-5p hsa-miR-6511a-5p hsa-miR-6512-3p hsa-miR-6514-3p
hsa-miR-6516-5p hsa-miR-659-5p hsa-miR-661 hsa-miR-671-3p hsa-miR-6720-5p hsa-miR-6734-5p hsa-miR-6736-5p hsa-miR-6738-5p hsa-miR-6741-3p hsa-miR-6741-5p hsa-miR-6745 hsa-miR-6751-5p hsa-miR-6752-5p hsa-miR-6753-5p hsa-miR-6756-5p hsa-miR-6766-5p hsa-miR-6769a-5p hsa-miR-6769b-5p hsa-miR-6776-5p hsa-miR-6778-3p hsa-miR-6778-5p hsa-miR-6779-5p hsa-miR-6780a-3p hsa-miR-6780a-5p hsa-miR-6785-5p
hsa-miR-6791-3p hsa-miR-6797-5p hsa-miR-6799-5p hsa-miR-6803-5p hsa-miR-6807-5p hsa-miR-6811-3p hsa-miR-6814-5p hsa-miR-6818-3p hsa-miR-6823-5p hsa-miR-6825-5p hsa-miR-6829-3p hsa-miR-6831-5p hsa-miR-6835-5p hsa-miR-6836-3p hsa-miR-6837-5p hsa-miR-6838-5p hsa-miR-6842-5p hsa-miR-6843-3p hsa-miR-6846-5p hsa-miR-6847-3p hsa-miR-6848-3p hsa-miR-6848-5p hsa-miR-6849-3p hsa-miR-6852-3p hsa-miR-6852-5p
hsa-miR-6860 hsa-miR-6861-3p hsa-miR-6875-5p hsa-miR-6883-5p hsa-miR-6890-3p hsa-miR-6895-3p hsa-miR-7-5p hsa-miR-7106-5p hsa-miR-7110-5p hsa-miR-744-5p hsa-miR-761 hsa-miR-766-3p hsa-miR-7843-3p hsa-miR-7845-5p hsa-miR-7851-3p hsa-miR-802 hsa-miR-8071 hsa-miR-873-5p hsa-miR-874-3p hsa-miR-877-5p hsa-miR-885-5p hsa-miR-9-5p hsa-miR-92a-3p hsa-miR-93-5p hsa-miR-939-3p
hsa-miR-942-3p hsa-miR-98-5p

microRNA set: phagophore assembly site membrane (GO:0034045)
